# hsa-miR-298

Organism: Homo sapiens
Source: Harmonizome dataset MiRTarBase microRNA Targets
Set type: microRNA
Association: target gene-microRNA associations from low-throughput or high-throughput microRNA targeting studies
Measurement: association by data aggregation

microRNA 298. microRNAs (miRNAs) are short (20-24 nt) non-coding RNAs that are involved in post-transcriptional regulation of gene expression in multicellular organisms by affecting both the stability and translation of mRNAs. miRNAs are transcribed by RNA polymerase II as part of capped and polyadenylated primary transcripts (pri-miRNAs) that can be either protein-coding or non-coding. The primary transcript is cleaved by the Drosha ribonuclease III enzyme to produce an approximately 70-nt stem-loop precursor miRNA (pre-miRNA), which is further cleaved by the cytoplasmic Dicer ribonuclease to generate the mature miRNA and antisense miRNA star (miRNA*) products. The mature miRNA is incorporated into a RNA-induced silencing complex (RISC), which recognizes target mRNAs through imperfect base pairing with the miRNA and most commonly results in translational inhibition or destabilization of the target mRNA. The RefSeq represents the predicted microRNA stem-loop. [provided by RefSeq, Sep 2009] (NCBI Entrez Gene Database, 100126296)

Genes (2):
- CDKN1A (cyclin dependent kinase inhibitor 1A)
- BACE1 (beta-secretase 1)

Link: http://mirtarbase.mbc.nctu.edu.tw/php/detail.php?mirtid=MIRT000103
